Organism: Canis lupus familiaris
Source: Gene Ontology annotations
Aspect: biological process
Evidence codes: IBA biological aspect of ancestor; IEA electronic annotation

Genes annotated directly (5):
- MTOR (mechanistic target of rapamycin kinase): involved in, IBA; IEA
- RPS6KA5 (ribosomal protein S6 kinase A5): involved in, IBA
- RPS6KA6 (ribosomal protein S6 kinase A6): involved in, IBA
- RPS6KB1 (ribosomal protein S6 kinase B1): involved in, IBA
- RPTOR (regulatory associated protein of MTOR complex 1): involved in, IBA; IEA

Genes annotated directly: involved in, IEA (4):
- CARD11 (caspase recruitment domain family member 11)
- LARP1 (La ribonucleoprotein 1, translational regulator)
- NPRL3 (NPR3 like, GATOR1 complex subunit)
- MLST8 (MTOR associated protein, LST8 homolog)

GO term: TORC1 signaling
A series of intracellular molecular signals mediated by TORC1; TOR (target of rapamycin) in complex with at least Raptor (regulatory-associated protein of TOR), or orthologs of, and other signaling components.
Identifier: GO:0038202
Synonyms: TORC1 signal transduction
Parent terms: is a TOR signaling
